congenital disorder of glycosylation type IIt
Danio rerio, Alliance of Genome Resources disease annotations

A congenital disorder of glycosylation type II that is characterized by global developmental delay, poor overall growth, severely impaired intellectual development with absent language, and behavioral abnormalities and that has material basis in homozygous mutation in the GALNT2 gene on chromosome 1q41.

Identifier: DOID:0051049
Synonyms: CDG2T; CDG IIt; CDGIIt
Parent terms: is a congenital disorder of glycosylation type II; is a autosomal recessive disease
Evidence codes: IEA electronic annotation

Associated genes (1):
- galnt2 (UDP-N-acetyl-alpha-D-galactosamine:polypeptide N-acetylgalactosaminyltransferase 2): implicated via orthology, IEA based on GALNT2 (Hsa)
